# adult dopaminergic PAM neuron

Organism: Drosophila melanogaster
Source: FlyBase phenotype annotations (phenotypic class, or the anatomical structure affected)

A dopaminergic neuron whose cell body is located in a cluster of approximately 100 cell bodies in the cortex of the anterior inferior medial protocerebrum of the adult brain (Mao and Davis, 2009). There are multiple subtypes, of which most (but not all) target the medial lobe (Li et al., 2020). They all follow a mushroom body commissure to the contralateral mushroom body (Li et al., 2020). They are secondary neurons, with some belonging to the CREa1A (BAMd1A) hemilineage and some belonging to the CREa2A (DALcm1A) hemilineage (Lee et al., 2020; Truman et al., 2023).

Genes whose perturbation gives this phenotype (4):
- Fer2 (48 related 2): Fer2<e03248> (adult stage, decreased number) PMID:35301315; Fer2<MB09480> (adult stage, decreased number) PMID:35301315; Fer2<e03248> PMID:25340742; 2 more
- foxo (forkhead box, sub-group O): foxo<Δ94> (adult stage, progressive) PMID:29529025
- mbt (mushroom bodies tiny): mbt<P1> (adult stage, decreased number) PMID:34125184; mbt<P1> (decreased number, larval stage) PMID:34125184
- park (parkin): park<1> (adult stage) PMID:35301315; park<1> (adult stage) PMID:17687034

Identifier: FBbt:00100214
Synonyms: adult dopaminergic PAM1 neuron; AM cell cluster neuron; PAM; PAM cluster neuron; protocerebral anteriomedial dopaminergic cluster neuron; TH-positive anteriomedial cluster neuron
Parent terms: is a supraesophageal ganglion neuron; is a Notch ON hemilineage secondary neuron; is a adult dopaminergic mushroom body input neuron; part of adult brain
Child terms with annotated genes: dopaminergic PAM neuron 1 (1); dopaminergic PAM neuron 2 (1)
